Organism: Homo sapiens
Source: Enrichr library DisGeNET
Set type: genes associated with a disease
Resource: https://www.disgenet.org

Genes (30):
- AREG (amphiregulin)
- BMP7 (bone morphogenetic protein 7)
- CCL4 (C-C motif chemokine ligand 4)
- CHI3L1 (chitinase 3 like 1)
- CXCL1 (C-X-C motif chemokine ligand 1)
- EGFR (epidermal growth factor receptor)
- FOXP3 (forkhead box P3)
- GPX2 (glutathione peroxidase 2)
- HNF4A (hepatocyte nuclear factor 4 alpha)
- IL10 (interleukin 10)
- IL17D (interleukin 17D)
- IL1B (interleukin 1 beta)
- IL22 (interleukin 22)
- IL22RA2 (interleukin 22 receptor subunit alpha 2)
- IL6 (interleukin 6)
- MICA (MHC class I polypeptide-related sequence A)
- MPO (myeloperoxidase)
- MPZ (myelin protein zero)
- NOTCH1 (notch receptor 1)
- NR0B1 (nuclear receptor subfamily 0 group B member 1)
- NTN1 (netrin 1)
- PMP22 (peripheral myelin protein 22)
- TFPI (tissue factor pathway inhibitor)
- TLR2 (toll like receptor 2)
- TLR4 (toll like receptor 4)
- TLR7 (toll like receptor 7)
- TNF (tumor necrosis factor)
- TNFRSF12A (TNF receptor superfamily member 12A)
- TNFSF8 (TNF superfamily member 8)
- TRPV1 (transient receptor potential cation channel subfamily V member 1)

Gene list: Acute colitis
